# PERGOLIDE MESYLATE

Organism: Homo sapiens
Source: DSigDB
Evidence: approved drug, PubChem bioassay activity

Targets (11):
- ABCB1 (ATP binding cassette subfamily B member 1)
- DRD1 (dopamine receptor D1)
- DRD2 (dopamine receptor D2)
- DRD3 (dopamine receptor D3): Potency 0.02 uM
- DRD4 (dopamine receptor D4)
- DRD5 (dopamine receptor D5)
- EIF4H (eukaryotic translation initiation factor 4H)
- ERG (ETS transcription factor ERG): Potency 14.1254 uM
- HTR5A (5-hydroxytryptamine receptor 5A)
- KCNH2 (potassium voltage-gated channel subfamily H member 2): Potency 1.9953 uM
- PABPC1 (poly(A) binding protein cytoplasmic 1)
